Organism: Nakaseomyces glabratus CBS 138
Source: Gene Ontology annotations
Aspect: molecular function
Evidence codes: IEA electronic annotation

Genes annotated directly (2):
- CAGL0A04653g: enables, IEA
- CAGL0L02717g: enables, IEA

Further genes annotated to more specific terms (2):
CAGL0H06963g, CAGL0L05676g

GO term: carbon-nitrogen ligase activity, with glutamine as amido-N-donor
Catalysis of the transfer of the amide nitrogen of glutamine to a substrate. Usually composed of two subunits or domains, one that first hydrolyzes glutamine, and then transfers the resulting ammonia to the second subunit (or domain), where it acts as a source of nitrogen.
Identifier: GO:0016884
Parent terms: is a ligase activity, forming carbon-nitrogen bonds
Child terms with annotated genes: GMP synthase (glutamine-hydrolyzing) activity (1); asparagine synthase (glutamine-hydrolyzing) activity (1)
